Organism: Xenopus laevis
Source: Alliance of Genome Resources disease annotations
Evidence codes: IEA electronic annotation

Associated genes (2):
- cntnap2.L (contactin associated protein 2 L homeolog): implicated via orthology, IEA based on CNTNAP2 (Hsa)
- cntnap2.S (contactin associated protein 2 S homeolog): implicated via orthology, IEA based on CNTNAP2 (Hsa)

Disease: mutism
A speech disorder that involves a complete inability to speak.
Identifier: DOID:4189
Synonyms: Conversion Mutism; conversion mutisms; Elective Mutism; Elective Mutisms; Kussmaul's Aphasia; Kussmaul Aphasia
Parent terms: is a Neurodevelopmental Disorders; is a speech disorder
